# sex myoblast

Organism: Caenorhabditis elegans
Source: WormBase anatomy annotations

Blast cell which divides to product sex-specific muscle cells.

Genes expressed here (10):
- ceh-13 (Homeobox protein ceh-13): WBPaper00032330
- cki-1 (Cyclin-dependent kinase inhibitor 1): WBPaper00003201
- cwn-1 (Protein Wnt-1): WBPaper00038522; WBPaper00044058
- let-60 (Ras protein let-60): WBPaper00065908
- lin-39 (Homeobox protein lin-39): WBPaper00027690; WBPaper00032330; WBPaper00037946
- lin-44 (Abnormal cell lineage protein 44): WBPaper00056155
- pax-3 (Paired box protein 3 homolog): WBPaper00049356
- unc-53 (Adapter protein unc-53;Calponin-homology (CH) domain-containing protein): WBPaper00032514
- unc-59 (Septin): WBPaper00058988
- unc-62 (Homeobox protein unc-62): WBPaper00042262

Further genes annotated to more specific terms (5):
ceh-34, cye-1, dig-1, egl-15, unc-73

Identifier: WBbt:0008373
Parent terms: is a male-specific; is a blast cell
Child terms with annotated genes: male sex myoblast (5); hermaphrodite sex myoblast (1)
